Gene set: protein phosphatase binding (GO:0019903)
Species: Caenorhabditis elegans
Database: WormEnrichr library GO Molecular Function GeneRIF Predicted zscore
Set type: genes predicted for the term from their co-expression with genes already linked to it

Genes (200):
M03C11.1, syd-1, T28D6.5, pde-3, jac-1, dmsr-8, unc-11, unc-9, mig-38, cfi-1, cnk-1, M01B12.4, toe-4, ehs-1, dop-2, plx-1, kcnl-1, K09F5.6, zfh-2, T04C9.1, ckr-2, plc-1, nhr-88, nhr-20, eat-4,
grk-2, fnip-2, mgl-3, R04E5.8, F53C3.5, osm-3, unc-41, atf-7, ptp-3, gei-17, Y54G2A.26, unc-26, vps-50, dgk-1, vab-1, ilcr-1, ikke-1, dgk-4, dip-2, daf-4, glb-25, lin-14, dmd-9, sipa-1, nhr-6,
mfsd-6, T28B11.1, cmk-1, lin-45, C03H5.6, kin-4, ric-7, acr-5, jmjd-2, nrsn-1, egl-10, egl-2, cdka-1, pis-1, num-1, daf-2, clh-2, gldi-3, unc-2, nhr-274, trp-4, ccb-1, unc-34, rgs-6, cyld-1,
fmil-1, gpa-7, R10F2.5, rbf-1, trk-1, M02E1.1, nca-2, unc-103, nhl-2, unc-40, miz-1, tyra-3, dgk-3, mnk-1, F54C9.7, F10E7.9, jip-1, plx-2, egl-27, cha-1, nhr-71, olrn-1, lin-59, rabx-5, cah-6,
F53C11.5, DH11.5, rga-6, tbc-8, trp-2, F28C1.3, gar-2, unc-73, kvs-3, prhg-1, zfp-1, qui-1, bug-1, jnk-1, twk-2, unc-31, pac-1, ptl-1, unc-80, K11H12.9, cpna-5, lgc-56, lst-6, hda-4, sma-9,
nep-11, daf-5, grk-1, rimb-1, skn-1, egl-4, seb-3, dop-5, pde-2, C29H12.6, rpi-2, unc-14, mapk-15, camt-1, H10E21.5, zer-1, Y50D7A.8, Y43F8C.3, T13A10.2, frm-8, nrx-1, nhl-3, nhr-4, F54C8.6, ztf-7,
dyn-1, pdfr-1, daf-1, unc-10, cab-1, gbb-1, marc-5, K10C3.4, ckk-1, C01F1.6, ZK1307.7, nhr-66, aex-3, frpr-19, unc-94, ZK524.4, shw-1, pll-1, cls-3, Y53F4B.12, bris-1, unc-13, tol-1, glb-24, mtm-6,
acy-2, ubc-17, ncx-4, daf-19, sul-2, amt-3, unc-16, akap-1, gpb-1, dgk-5, gpcp-1, pde-1, lat-1, maco-1, pkc-1, glc-3, unc-7, rab-3, abts-3, unc-79, dkf-2, W05H12.1, fbxa-152, F28E10.1, nhr-138
